CYS1 (Homo sapiens): relations recorded in curated interaction databases

CYS1 interacts with ATP6V0A2 (BioGRID) [PMID 33961781]; COPG2 (BioGRID) [PMID 33961781]; DPP9 (BioGRID) [PMID 33961781]; DPY19L1 (BioGRID) [PMID 33961781]; EDRF1 (BioGRID) [PMID 33961781]; EGFR (BioGRID) [PMID 28065597]; FAAP100 (BioGRID) [PMID 33961781]; KLHDC2 (BioGRID) [PMID 33961781]; NAPA (BioGRID) [PMID 33961781]; NMS (BioGRID) [PMID 33961781]; NMT1 (BioGRID) [PMID 33961781]; NMT2 (BioGRID) [PMID 33961781]; PLCG1 (BioGRID) [PMID 33961781]; RTEL1 (BioGRID) [PMID 33961781]; SAR1B (BioGRID) [PMID 33961781]; SPAG9 (BioGRID) [PMID 33961781]; TBC1D15 (BioGRID) [PMID 33961781]; TBC1D17 (BioGRID) [PMID 33961781]; THEM6 (BioGRID) [PMID 33961781]; UCHL1 (BioGRID) [PMID 32120844]; UNC119 (BioGRID) [PMID 33961781]; UNC119B (BioGRID) [PMID 33961781]; VPS11 (BioGRID) [PMID 33961781]; ZER1 (BioGRID) [PMID 33961781].